Organism: Homo sapiens
Source: ChEA3 tissue library, all tissues
Content: genes co-expressed with the factor in samples of this tissue

Co-expressed genes (300):
KHSRP, LMNB1, HDGF, SSRP1, LMNB2, EIF3B, U2AF2, HNRNPL, PTBP1, HNRNPUL1, INCENP, SERBP1, KPNB1, ILF3, EIF4G1, TRIM28, CARM1, VARS1, KIFC1, PES1, RCC2, ATAD3A, HNRNPAB, GATAD2A, ALYREF,
PRPF19, LRRC59, IPO7, PABPC4, CHD4, TAF15, EEF2, NACC1, DAZAP1, HNRNPM, HNRNPU, HNRNPA3, HIRA, FBXL19, UBTF, SENP3, PRRC2A, NUP205, RAD23B, MCM4, EIF3A, TFDP1, GANAB, TCF3, PPM1G,
CCAR2, MTA1, PPP1R14B, MTA2, BAG6, LONP1, GCN1, HNRNPD, FUBP3, CALR, MAZ, ETF1, HCFC1, PSMD3, PKM, PARP1, SPINDOC, NCAPD2, DHX37, RCC1, UBE2S, SMARCD1, EIF4H, SZRD1, WDR5,
SFPQ, POLD1, CAD, MCM2, NOC2L, ATXN2L, NELFB, NOP14, SRRT, MLEC, STRN4, DDX54, STIP1, E2F1, PRPF8, UPF1, IRAK1, SRSF1, NSUN2, FAM168B, DDB1, MYBL2, PABPC1, PTPN11, NONO,
SART1, PDAP1, NT5DC2, MYBBP1A, ZMYND19, NOP9, KDM5C, ARHGAP11A, CIZ1, EIF5A, SMG5, ACIN1, CLUH, SF3A2, CHERP, PA2G4, PRKCSH, SUPT6H, NCAPG2, ZBTB12, XPOT, RAVER1, UBE2E1, BLTP2, POLR2A,
SAFB, FSCN1, FOXM1, FUS, RPS17, TOMM20, LARP1, TRAF7, H2AX, AP3D1, SMARCC1, ZNF598, TOMM40, AHCY, DCAF15, KHDRBS1, ICMT, PPP6R1, TRAP1, UBE2M, TKT, GNB1, SNRNP200, RAC3, PRKDC,
DHX9, HSPA9, CNOT1, MDC1, RNF40, GLYR1, CNOT3, ZNF768, RAB35, RPL12, CTB-50L17.10, POM121, SYNCRIP, PBX2, APH1A, ENTR1, CDC25A, ERF, HNRNPUL2, PTMS, GTF3C1, RPL23AP42, SND1, LRPPRC, ABL1,
VCP, UBA2, FKBP4, SNRPA, SMPD4, NSD2, USP5, AC005943.2, UBQLN4, HDLBP, YKT6, CANX, SCAF1, PRMT1, NUP153, RANBP1, DHFR, KDM1A, AK2, EIF3C, PHRF1, TPX2, ANP32A, SCRIB, C1QBP,
RPL7A, EIF4B, HNRNPK, AFG3L2, SEC61A1, FBL, RPS2, B4GALT2, SLC39A7, IPO5, ZNF777, MKI67, DDX21, HDAC1, SF3A1, SLC4A2, PPP5C, SMARCA4, TTLL12, CAPRIN1, TCOF1, XPO1, CCT7, KLF16, SF1,
MAPKAP1, ANP32B, AP2B1, UBQLN1, HNRNPUL2-BSCL2, INTS1, SETD1A, TAOK2, HK1, DDX23, HNRNPA2B1, CDC20, HYOU1, PHF19, CPSF7, THOP1, HUWE1, RPL4, RANGAP1, CENPB, NUP188, SLC1A5, TOPBP1, ANKRD52, AKT1,
LSM14B, RPS2P5, UBP1, GALNT2, CKAP5, SEPTIN9, NFE2L1, RPL8, KIF2C, PRPS1, NME2, JPT2, UBE3C, CCNA2, UBA1, PIP5K1A, ATXN7L3, CCT3, RRS1, UBAP2L, CDK16, DVL1, CDC37, TCF20, IPO4,
SLC7A1, HMGA1, ZNF787, SRSF9, QSOX2, NCAPD3, CEP55, CDKN2C, DHX38, ZC3H7B, MOGS, SRM, CLPTM1L, SPAG5, SUPT5H, WDR82, NUP210, SMC1A, ZDHHC5, SDF4, PLCB3, PRC1, NUCLEOLIN, RPL22, TOP1

Transcription factor: YBX1 (Y-box binding protein 1)
